# PMID30124346-Compound-13TABLE4

Organism: Homo sapiens
Source: DGIdb

Targets (5):
- DRD2 (dopamine receptor D2): TTD
- HTR1A (5-hydroxytryptamine receptor 1A): TTD
- HTR2A (5-hydroxytryptamine receptor 2A): TTD
- HTR6 (5-hydroxytryptamine receptor 6): TTD
- HTR7 (5-hydroxytryptamine receptor 7): TTD
